# cell growth variant

Organism: Caenorhabditis elegans
Source: WormEnrichr library Phenotype AutoRIF
Set type: genes linked to the term through PubMed papers that mention both

Genes (11):
egl-15 hpl-1 hpl-2 hrg-11.3 htz-1 igdb-2 sfa-1 snx-3 sup-12 unc-115 unc-33
